# sialyltransferase activity

Organism: Mus musculus
Source: Gene Ontology annotations
Aspect: molecular function
Evidence codes: IBA biological aspect of ancestor; IDA direct assay; IEA electronic annotation; IMP mutant phenotype; ISO sequence orthology

Catalysis of the transfer of sialic acid to an acceptor molecule, typically the terminal portions of the sialylated glycolipids (gangliosides) or to the N- or O-linked sugar chains of glycoproteins.

Genes annotated directly (8):
- St6galnac5 (ST6 (alpha-N-acetyl-neuraminyl-2,3-beta-galactosyl-1,3)-N-acetylgalactosaminide alpha-2,6-sialyltransferase 5): enables, IDA PMID:12668675; IEA
- St3gal3 (ST3 beta-galactoside alpha-2,3-sialyltransferase 3): enables, IEA; IBA
- St3gal6 (ST3 beta-galactoside alpha-2,3-sialyltransferase 6): enables, IEA; IBA; ISO PMID:10619706
- St6gal1 (beta galactoside alpha 2,6 sialyltransferase 1): enables, IDA PMID:12966079; IMP (part of protein sialylation) PMID:28031460; IEA; ISO
- St6galnac6 (ST6 (alpha-N-acetyl-neuraminyl-2,3-beta-galactosyl-1,3)-N-acetylgalactosaminide alpha-2,6-sialyltransferase 6): enables, IDA PMID:12668675; IEA; ISO
- St8sia6 (ST8 alpha-N-acetyl-neuraminide alpha-2,8-sialyltransferase 6): enables, IDA PMID:11980897; IEA
- St8sia3 (ST8 alpha-N-acetyl-neuraminide alpha-2,8-sialyltransferase 3): enables, IDA PMID:31455764; IEA
- St6gal2 (beta galactoside alpha 2,6 sialyltransferase 2): enables, IDA PMID:12966079; IEA

Genes annotated directly: enables, IEA; ISO (6):
St8sia4, St3gal2, St8sia1, St6galnac3, St8sia5, St8sia2

Genes annotated directly: enables, IEA (7):
St3gal1 St3gal5 6430550D23Rik St6galnac1 St6galnac4 St3gal4 St6galnac2

Identifier: GO:0008373
Parent terms: is a glycosyltransferase activity
Child terms with annotated genes: alpha-N-acetylgalactosaminide alpha-2,6-sialyltransferase activity (6); alpha-N-acetylneuraminate alpha-2,8-sialyltransferase activity (6); beta-galactoside alpha-2,6-sialyltransferase activity (2); beta-galactoside (CMP) alpha-2,3-sialyltransferase activity (5); N-acetyllactosaminide alpha-2,3-sialyltransferase activity (3); beta-D-galactosyl-(1->3)-N-acetyl-beta-D-galactosaminide alpha-2,3- sialyltransferase activity (3); alpha-N-acetylneuraminyl-2,3-beta-galactosyl-1,3-N-acetyl-galactosaminide 6-alpha-sialyltransferase activity (4); lactosylceramide alpha-2,3-sialyltransferase activity (1)
